Organism: Homo sapiens
Source: miEAA, NPInter precursor

microRNAs (7):
hsa-mir-148a hsa-mir-148b hsa-mir-6838 hsa-mir-6766 hsa-mir-107 hsa-mir-30c-1 hsa-mir-6807

microRNA set: NONHSAG018100
